Organism: Homo sapiens
Source: ChEA3 tissue library, prostate
Content: genes co-expressed with the factor in samples of this tissue

Co-expressed genes (300):
AUNIP, DCLRE1B, TOE1, GPATCH3, CPLANE2, GFI1, KTI12, ZFP69B, ATXN7L2, PSRC1, RP4-740C4.5, TLCD4-RWDD3, CDKN2C, SMIM1, PARS2, ANO7L1, CCDC17, ZNF691, RBP7, CCDC163, KCNA3, TFAP2E, ELOCP19, CIROZ, RHCE,
FAAHP1, HENMT1, SLC66A1, EPHX4, XKR8, ATG4C, ZNF683, RP5-1052I5.2, CD101, ZNF215, CEP85, EXTL1, ARMH1, TNNI3K, PPM1J, RAD54L, MIIP, GPR61, TAL1, SPATA1, BMP8A, C1QTNF12, RP11-58A11.2, ZFP69, CENPS-CORT,
CALML6, SVBP, RPA2, TMEM39B, SPAG17, PPIH, PHF13, ADORA3, TMIGD3, TSSK3, PLPPR4, TEKT2, RP11-490K7.4, GIPC2, ZSCAN20, CORT, DYNLT4, RP11-767N6.2, RP4-635E18.9, C1orf216, EVA1B, KIF17, DMBX1, EXO5, TTF2,
AKR7A3, FAM167B, ZBTB17, NPPA, FTH1P1, RPS15AP10, OXCT2, MUTYH, SYT6, CYB561D1, ST6GALNAC3, C1orf159, GPR3, PDIK1L, KCNA2, TP73, PERM1, IL23R, DIRAS3, FAM229A, RAB42, PANK4, FRRS1, FNDC5, PTPN22,
ANKRD13C-DT, RNF220, ZMYND12, MMEL1, COL24A1, FOXO6, TNFRSF8, SLC45A1, LSM10, LCK, C1orf162, DDX11L9, MCOLN2, ORC1, MDS2, CFAP276, DFFB, DDX20, LLNLF-173C4.2, WRAP73, BEST4, FAM110D, TEX38, ADGRB2, SLC1A7,
EFCAB7, C1orf174, OSCP1, MED18, RSPO1, AGMAT, TAS1R3, GPX7, AKR7L, TBX15, SLC30A2, ZNF593, PLA2G5, RP11-345P4.6, HCRTR1, SLC25A34, CTRC, RP5-864K19.6, C1orf50, TAFA3, DPH2, IGSF21, UBXN10, ST3GAL3, HES5,
DCDC2B, BEND5, CENPS, MAGOH, CFAP57, SYPL2, LRRC40, SASS6, CCDC28B, RWDD3, MECR, ZMYM1, IQCC, RP11-244H3.4, CD58, FHL3, BCL2L15, DISP3, WNT4, KCNAB2, PPP1R8, DIO1, PYHIN1, SMIM12, TRNAU1AP,
PAFAH2, MTF2, TRIM45, CHD5, GMEB1, PIGV, ERICH3, AMIGO1, AP4B1, UBIAD1, CD2, UBL4B, CYP4Z1, PITHD1, HPDL, AK2, SHISAL2A, FPGT, TEX46, PLEKHN1, COA7, MYCL, PPIEL, HTR1D, ADPRS,
MASP2, FPGT-TNNI3K, UBE2J2, S1PR1, ANKRD65, STIL, GJA9, PEX14, TRMT13, NUDT17, ANKRD34A, NASP, ZSWIM5, KYAT3, TMEM201, SLC35E2A, RUMY2, THAP3, HMGN2, BMP8B, CA6, ITGB3BP, TRIT1, AC008759.1, SLC22A15,
TTC4, IFT25, C1orf52, CASS4, SLC5A9, MUL1, DRAM2, LURAP1, KDF1, ZBTB48, AMPD1, GABRD, PRDM16, PUSL1, PLA2G2D, SCNN1D, NPHP4, CDCA8, FOXD2, CCDC24, RUMY1, CFAP299, CD160, AMPD2, KHDRBS1,
IL12RB2, NFYC, RP11-486B10.4, NADK, RUNX3, AK5, IAPP, VAV3, SPOCD1, RER1, LZIC, ALX3, TXNDC12, SNIP1, SF3A3, SEPTIN14, ZYG11A, LAPTM5, AIRIM, RP4-730K3.3, RP11-570L14.1, PHTF1, CC2D1B, BDKRB1, CSMD2,
CDC7, FCGR1BP, CD52, HMGCL, NAP1L4P1, USP1, CASP9, DNAJC6, TRIM62, ZNF684, DYNLT5, SZRD1, GJA4, HES4, TNFRSF18, MAD2L2, GBP5, GFAP, GEMIN8P4, TSLIG1, TMEM53, MORN1, RHBG, DDX11L1, MED8

Transcription factor: E2F2 (E2F transcription factor 2)
